Prerenal uremia syndrome
Homo sapiens, DisGeNET, all sources

UMLS: C0554309
Class: Disease or Syndrome

Score below 0.1, mostly text-mined (9):
- AVPR2 (arginine vasopressin receptor 2)
- ACE (angiotensin I converting enzyme)
- LCN2 (lipocalin 2)
- NAGLU (N-acetyl-alpha-glucosaminidase)
- SCN7A (sodium voltage-gated channel alpha subunit 7)
- APOL1 (apolipoprotein L1)
- NBAS (NBAS subunit of NRZ tethering complex)
- BTBD8 (BTB domain containing 8)
- MIR146A (microRNA 146a)
